Organism: Mus musculus
Source: Gene Ontology annotations
Aspect: biological process
Evidence codes: IBA biological aspect of ancestor; IEA electronic annotation; ISO sequence orthology

Genes annotated directly (1):
- Mcee (methylmalonyl CoA epimerase): involved in, IBA; IEA; ISO

GO term: L-methylmalonyl-CoA metabolic process
The chemical reactions and pathways involving L-methylmalonyl-CoA, the L-enantiomer of 2-carboxypropanoyl-CoA. S-methylmalonyl-CoA is an intermediate in the beta oxidation of odd-numbered fatty acids in animals.
Identifier: GO:0046491
Synonyms: L-methylmalonyl-CoA metabolism
Parent terms: is a acyl-CoA metabolic process
